Gene set: extrinsic component of cytoplasmic side of plasma membrane
Species: Homo sapiens
Database: Harmonizome dataset COMPARTMENTS Curated Protein Localization Evidence Scores
Description: The component of a plasma membrane consisting of gene products and protein complexes that are loosely bound to its cytoplasmic surface, but not integrated into the hydrophobic region. (Gene Ontology, GO_0031234)
Set type: cellular component
Association: protein-cellular component associations by integrating evidence from manual literature curation
Measurement: association by literature curation

Genes (60):
- S100A6 (S100 calcium binding protein A6)
- SNX9 (sorting nexin 9)
- TIAM1 (TIAM Rac1 associated GEF 1)
- SNX5 (sorting nexin 5)
- GNG5 (G protein subunit gamma 5)
- CYLD (CYLD lysine 63 deubiquitinase)
- SNX18 (sorting nexin 18)
- FER (FER tyrosine kinase)
- FES (FES proto-oncogene, tyrosine kinase)
- GNAT2 (G protein subunit alpha transducin 2)
- TGM3 (transglutaminase 3)
- GNB1 (G protein subunit beta 1)
- CDK16 (cyclin dependent kinase 16)
- GNAS (GNAS complex locus)
- ALOX15 (arachidonate 15-lipoxygenase)
- RACGAP1 (Rac GTPase activating protein 1)
- CYTH3 (cytohesin 3)
- GNGT2 (G protein subunit gamma transducin 2)
- IQGAP1 (IQ motif containing GTPase activating protein 1)
- FERMT2 (FERM domain containing kindlin 2)
- ESYT3 (extended synaptotagmin 3)
- GNA15 (G protein subunit alpha 15)
- ESYT2 (extended synaptotagmin 2)
- CYTH1 (cytohesin 1)
- GNB2 (G protein subunit beta 2)
- CAV2 (caveolin 2)
- ERRFI1 (ERBB receptor feedback inhibitor 1)
- FARP1 (FERM, ARH/RhoGEF and pleckstrin domain protein 1)
- GCOM1 (GCOM1, MYZAP-POLR2M combined locus)
- GNG3 (G protein subunit gamma 3)
- HCK (HCK proto-oncogene, Src family tyrosine kinase)
- GNAI3 (G protein subunit alpha i3)
- GNAI1 (G protein subunit alpha i1)
- GNAT3 (G protein subunit alpha transducin 3)
- GNAT1 (G protein subunit alpha transducin 1)
- GNAO1 (G protein subunit alpha o1)
- GNAL (G protein subunit alpha L)
- GNA11 (G protein subunit alpha 11)
- GNA14 (G protein subunit alpha 14)
- GNG2 (G protein subunit gamma 2)
- DLG4 (discs large MAGUK scaffold protein 4)
- GNAI2 (G protein subunit alpha i2)
- GNAQ (G protein subunit alpha q)
- GNAZ (G protein subunit alpha z)
- GNA12 (G protein subunit alpha 12)
- GNA13 (G protein subunit alpha 13)
- RGS11 (regulator of G protein signaling 11)
- RGS9 (regulator of G protein signaling 9)
- RGS7 (regulator of G protein signaling 7)
- GNG8 (G protein subunit gamma 8)
- RGS6 (regulator of G protein signaling 6)
- CNR2 (cannabinoid receptor 2)
- GNG7 (G protein subunit gamma 7)
- GNG4 (G protein subunit gamma 4)
- DTNA (dystrobrevin alpha)
- GNG13 (G protein subunit gamma 13)
- GNG12 (G protein subunit gamma 12)
- GNG11 (G protein subunit gamma 11)
- GNG10 (G protein subunit gamma 10)
- GNGT1 (G protein subunit gamma transducin 1)
